Organism: Homo sapiens
Source: ChEA3 tissue library, innate immunity
Content: genes co-expressed with the factor in samples of this tissue

Co-expressed genes (300):
PRRC2A, SRRM2, HNRNPUL1, MEF2D, LENG8, SF1, ARID1A, PRR12, DDX39B, ATXN2L, TNRC18, RNF44, POM121, CIC, IRF2BP2, ZNF740, KMT2B, PHF12, KDM2A, SRCAP, EP400, HNRNPA1P49, POM121C, U2AF2, ZNF609,
FBXO41, SETD1A, PABIR2, KMT2D, AKNA, SPEN, RBM33, SETD1B, ZNF512B, TRRAP, RUNX2, SF3A1, MED12, TSSK4, MDN1, TRIM8, CREBBP, BAG6, RBM26, PPP1R9B, ATP2A3, CHAMP1, FAM193A, MSL2, KDM5C,
UBAP2L, U2SURP, R3HDM2, ZC3H11A, TCERG1, KRI1, KAT2A, BRD2, ARID1B, CSNK1G2, BRD4, DDX17, BAHCC1, RNF214, TMEM201, GATAD2B, EEF2, MNT, UBE2G2, INPP4A, CTCF, CUX2, POGZ, MBD6, ZNF384,
CNOT3, HYOU1, TRERF1, CCDC88C, SIN3A, DDX42, GIGYF1, WDFY2, MTCO3P29, ULK1, SMAD3, QRICH1, RPL37, NFATC2IP, ILF3, MT-ND4, RP11-274B21.2, PRMT2IP, PDPK2P, CTC-471F3.5, HCFC1, CHD4, CBFA2T3, SAMD10, RAI1,
MDC1, BCLAF1, CICP14, CIZ1, TSHZ1, CDH24, SRP72, FBRSL1, RAVER2, HIP1, PHF8, BAZ2A, DCAF8, ABCA2, TARBP1, ERF, GRAMD1B, SMARCA2, SRRM1, ITM2C, SCAMP5, EP300, GTF2IP12, RAVER1, R3HDM1,
PIK3CD, DAZAP1, TOPBP1, SMARCC1, CPSF7, HDGF, CEP164, ISL2, PABPC1L, TAF4, CDHR5, NSD1, PCNT, MAPK8IP3, CFAP44, LIG3, PPP6R1, NR2C2, LDLRAD2, PRRC2C, MZF1, EIF2AK1, SLC4A3, ENTPD4, GPATCH8,
CICP16, CCDC14, FAM193B, KHSRP, LARP1, ATXN7L3, RP11-206L10.2, SH2B1, ACTN4, SMPD3, MED13L, PATZ1, OR7E7P, SBF1, MTA1, SEC16A, CBL, ACIN1, FBXL19, TTLL3, PRDM10, ZDHHC17, AL365181.1, RFX7, MBTD1,
MT-ND2, PHC3, MT-ND1, SNAPC4, ARHGEF1, FBRS, INTS6L, RPS8, MAZ, CRAMP1, SLC35E1, RPS11, DNHD1, GRK2, RGS7, CCNI, SLC7A6, SATB1, RP11-384K6.6, MEN1, TMC8, NOP9, SUGP2, WASH5P, MPZ,
SLC35E2B, SETDB1, CARMIL2, ATP8B2, RP11-291L22.9, BCL7A, GTF2IP20, RAP1GAP2, MT-ND5, PABPN1, HNRNPD, RPS6KA4, FCHO1, AC008984.6, RCOR1, LRCH4, STRN4, SUPT20H, EEF1G, AL589743.1, DIP2A, NKTR, WDR82, RPRD2, SP1,
FCHSD2, PLXNA4, SAMD4B, IGSF10, CMIP, EPHA2, NECTIN1, MRPS31P5, SLC25A47P1, IGF2BP1, TIAL1, ZMIZ2, WAC, DLG1, GSE1, SYMPK, AHDC1, TRIM44, PTP4A2, TSPOAP1, SCMH1, PKD1P1, MT-CO1, FHIP1A, L3MBTL3,
SSRP1, PABPC1, ZMYND8, NR5A1, HECTD4, NSUN5P1, SLC12A3, HNRNPA3, KCNK1, PACSIN1, MAP2K7, TCF20, SFSWAP, KRT8P5, KDM4B, MED14, ASS1, CHAF1A, AC087163.2, DBF4B, IL18R1, HP1BP3, MGRN1, CPSF1, ZMYM3,
MARF1, ZKSCAN8, EIF2AK4, LILRA4, RP11-958N24.1, LOXHD1, MARS1, RUSF1, DIDO1, DROSHA, MAML1, RERE, ARHGEF7, KMT2C, PLEKHM1P1, CCDC50, MCM3AP, OGT, INTS3, PKD1P6, SETD2, WDTC1, TUBGCP3, LTB4R2, HIPK1

Transcription factor: PBX2 (PBX homeobox 2)
